Golgi to vacuole transport
Dictyostelium discoideum, Gene Ontology annotations

The directed movement of substances from the Golgi to the vacuole.

Identifier: GO:0006896
Synonyms: Golgi to vacuole vesicle-mediated transport
Parent terms: is a post-Golgi vesicle-mediated transport; is a vacuolar transport
Child terms with annotated genes: Golgi to lysosome transport (1)
Aspect: biological process
Evidence codes: IBA biological aspect of ancestor; IEA electronic annotation; ISS sequence or structural similarity

Genes annotated directly (2):
- ap3s1 (sigma adaptin): involved in, IEA
- vps45 (Sec1-like family protein): acts upstream of or within, ISS

Genes annotated directly: involved in, IBA (4):
- apm3 (clathrin-adaptor medium chain AP-3)
- apm1 (clathrin-adaptor medium chain AP-1)
- apm2 (clathrin-adaptor medium chain AP-2)
- ap3d1 (adaptor-related protein complex 3, delta 1 subunit)

Further genes annotated to more specific terms (1):
apm4
